il18r1
Homo sapiens, Harmonizome dataset GeneRIF Biological Term Annotations

interleukin 18 receptor 1. The protein encoded by this gene is a cytokine receptor that belongs to the interleukin 1 receptor family. This receptor specifically binds interleukin 18 (IL18), and is essential for IL18 mediated signal transduction. IFN-alpha and IL12 are reported to induce the expression of this receptor in NK and T cells. This gene along with four other members of the interleukin 1 receptor family, including IL1R2, IL1R1, ILRL2 (IL-1Rrp2), and IL1RL1 (T1/ST2), form a gene cluster on chromosome 2q. Alternatively spliced transcript variants encoding different isoforms have been found for this gene. [provided by RefSeq, Sep 2013] (NCBI Entrez Gene Database, 8809)

Set type: biological term
Association: gene-biological term associations from literature-supported statements describing functions of genes
Measurement: association by literature curation

Genes (6):
- IFNG (interferon gamma)
- IL18 (interleukin 18)
- IL18R1 (interleukin 18 receptor 1)
- IL18RAP (interleukin 18 receptor accessory protein)
- IL1R1 (interleukin 1 receptor type 1)
- IL33R (interleukin 33 receptor)
